Gene list: abnormal brown fat cell lipid droplet size
Species: Mus musculus (genes given as human orthologs)
Database: Harmonizome dataset MPO Gene-Phenotype Associations
Description: anomaly in the size of the multiple small droplets of triglycerides found in brown adipocytes (Mammalian Phenotype Ontology, MP_0009123)
Link: http://www.informatics.jax.org/searches/Phat.cgi?id=MP:0009123
Set type: phenotype
Association: gene-phenotype associations from phenotyping studies of knockout mice
Measurement: association by various assays depending on phenotype

Genes (17):
- ACOT11 (acyl-CoA thioesterase 11)
- CAV1 (caveolin 1)
- CERS6 (ceramide synthase 6)
- CRTC3 (CREB regulated transcription coactivator 3)
- FGL1 (fibrinogen like 1)
- GNAS (GNAS complex locus)
- GPD2 (glycerol-3-phosphate dehydrogenase 2)
- KL (klotho)
- LCLAT1 (lysocardiolipin acyltransferase 1)
- LEP (leptin)
- LIPA (lipase A, lysosomal acid type)
- LPIN1 (lipin 1)
- MARK4 (microtubule affinity regulating kinase 4)
- NCOA3 (nuclear receptor coactivator 3)
- PLIN1 (perilipin 1)
- PPARG (peroxisome proliferator activated receptor gamma)
- PRKG1 (protein kinase cGMP-dependent 1)
